# megasporocyte nucleus

Organism: Rattus norvegicus
Source: Gene Ontology annotations
Aspect: cellular component
Evidence codes: ISO sequence orthology

The nucleus of a megasporocyte, a diploid cell that undergoes meiosis to produce four megaspores, and its descendents.

Genes annotated directly (1):
- Zfp64 (zinc finger protein 64): located in, ISO

Identifier: GO:0043076
Synonyms: megaspore mother cell nucleus
Parent terms: is a nucleus
